# inviable binucleate aseptate cell with mitotic cell cycle arrest before cell separation

Organism: Schizosaccharomyces pombe
Source: PomBase single-locus phenotype annotations

A cell phenotype observed in the vegetative growth phase of the life cycle in which a cell is inviable and has two nuclei but no septum, and the mitotic cell cycle is arrested before cell separation takes place.

Genes whose perturbation gives this phenotype (2):
- adf1 (cofilin): adf1+ (wild_type, Knockdown, microscopy) PMID:16467379; adf1+ (wild_type, Overexpression, microscopy) PMID:16467379
- bgs1 (primary septum and spore wall linear 1,3-beta-glucan synthase catalytic subunit Bgs1): cps1-191 (unknown, Not assayed or wild type, microscopy) PMID:15800064; cps1-191 (unknown, Not assayed or wild type, microscopy) PMID:12791993

Further genes annotated to more specific terms (2):
- cdc15 (F-BAR domain protein Cdc15)
- clp1 (Cdc14 family protein phosphatase Clp1)

Identifier: FYPO:0005689
Synonyms: inviable binucleate aseptate cell with mitotic cell cycle arrest before cell separation during vegetative growth; inviable binucleate aseptate cell with mitotic cell cycle arrest before cytokinetic cell separation; inviable cell with nuclear division arrest without septation (normal cell length); lethal; binucleate aseptate cell with mitotic cell cycle arrest before cell separation; mitotic cell cycle arrest before cell separation with inviable binucleate aseptate cell
Parent terms: is a mitotic cell cycle arrest before cell separation; is a inviable multinucleate aseptate vegetative cell; is a binucleate aseptate vegetative cell
Child terms with annotated genes: inviable binucleate aseptate cell with cell cycle arrest at mitotic G2/M phase transition before cell separation (3)
